# Metachondromatosis

Organism: Homo sapiens
Source: Orphanet rare diseases and associated genes

Metachondromatosis (MC) is a rare disorder characterized by the presence of both multiple enchondromas and osteochondroma-like lesions.

Associated genes (1):
- PTPN11 (protein tyrosine phosphatase non-receptor type 11): disease-causing germline mutation(s) (loss of function), PMID:21533187

Identifier: ORPHA:2499
Parent terms: is a Primary bone dysplasia with disorganized development of skeletal components
